Set: Enterocyte Of Epithelium Of Large intestine - Large Intestine
Species: Homo sapiens
Database: Enrichr library HuBMAP ASCTplusB augmented 2022
Set type: marker genes of a cell type
Resource: https://hubmapconsortium.github.io/ccf-asct-reporter/

Genes (102):
BEST4, KRT20, RP11-270B14.1, RP11-270C12.3, RP11-270F18.2, RP11-270L13.1, RP11-270M14.1, RP11-271C24.3, RP11-271K11.1, RP11-271K11.5, RP11-271K11.6, RP11-272G22.1, RP11-272G22.2, RP11-272G22.3, RP11-272J7.6, RP11-272L13.2, RP11-272L13.4, RP11-272M24.2, RP11-272P10.3, RP11-273P3.1, RP11-274B18.3, RP11-274B21.1, RP11-274B21.12, RP11-274B21.13, RP11-274B21.2,
RP11-274B21.3, RP11-274B21.4, RP11-274B21.5, RP11-274E6.1, RP11-274E7.1, RP11-274E7.2, RP11-274J15.2, RP11-281B1.2, RP11-281H11.2, RP11-281J9.1, RP11-281O15.2, RP11-281O15.5, RP11-281O15.7, RP11-281P11.1, RP11-282M16.1, RP11-282M24.1, RP11-283C24.2, RP11-284B18.3, RP11-284H12.1, RP11-284L19.1, RP11-285A15.1, RP11-285M22.2, RP11-286B5.1, RP11-286H14.1, RP11-286H14.2,
RP11-286H14.4, RP11-286N22.8, RP11-287D1.3, RP11-287F9.1, RP11-287J9.1, RP11-288C17.1, RP11-288C17.3, RP11-288D15.1, RP11-288E14.2, RP11-288G3.3, RP11-288G3.4, RP11-288H12.3, RP11-288K12.1, RP11-289A15.1, RP11-289E15.1, RP11-289I10.2, RP11-289I10.3, RP11-289K10.1, RP11-28B23.1, RP11-28O3.1, RP11-28P17.3, RP11-290D2.5, RP11-290H9.2, RP11-290I21.2, RP11-290L1.4,
RP11-290L1.6, RP11-290L1.7, RP11-290L7.3, RP11-290L7.5, RP11-290O12.1, RP11-290P14.2, RP11-291C6.1, RP11-291H24.1, RP11-291L19.1, RP11-291L22.9, RP11-291O7.1, RP11-292B8.2, RP11-292I17.1, RP11-292K15.1, RP11-292K15.2, RP11-293A21.2, RP11-293B20.2, RP11-293B7.1, RP11-293D9.2, RP11-293F5.8, RP11-293G6__B.8, RP11-293I14.2, RP11-293K19.1, RP11-294C11.1, RP11-294C11.10,
RP11-294C11.11, RP11-294C11.3
